GO term: regulation of respiratory gaseous exchange by nervous system process
Species: Rattus norvegicus
Database: Gene Ontology annotations
Description: A process carried out by the nervous system that is required for the proper control of respiratory gaseous exchange. This process occurs in the respiratory center of the brain in vertebrates.
Identifier: GO:0002087
Synonyms: neurological control of breathing; regulation of respiratory gaseous exchange by neurological system process
Parent terms: is a regulation of respiratory system process; is a nervous system process
Aspect: biological process
Evidence codes: IBA biological aspect of ancestor; IMP mutant phenotype; ISO sequence orthology; ISS sequence or structural similarity

Genes annotated directly (5):
- Adora1 (adenosine A1 receptor): involved in, IMP PMID:16352472
- Nlgn2 (neuroligin 2): acts upstream of or within, ISO | involved in, ISS
- Nlgn3 (neuroligin 3): acts upstream of or within, ISO | involved in, ISS
- Tshz3 (teashirt zinc finger homeobox 3): involved in, ISS; IBA; ISO
- Phox2b (paired-like homeobox 2b): involved in, ISO

Genes annotated directly: acts upstream of or within, ISO (9):
Mecp2 Atp1a2 Pbx3 Gsx2 Gls Glra1 Nlgn1 Tlx3 Cc2d1a
